Organism: Homo sapiens
Source: Enrichr library DisGeNET
Set type: genes associated with a disease
Resource: https://www.disgenet.org

Genes (38):
- ACAN (aggrecan)
- CD27 (CD27 molecule)
- CDR3 (Cerebellar degeneration-related autoantigen-3)
- CNTN2 (contactin 2)
- CSF2 (colony stimulating factor 2)
- ERVW-1 (endogenous retrovirus group W member 1, envelope)
- FOXP3 (forkhead box P3)
- HBZ (hemoglobin subunit zeta)
- HLA-C (major histocompatibility complex, class I, C)
- HLA-DRB1 (major histocompatibility complex, class II, DR beta 1)
- HLA-E (major histocompatibility complex, class I, E)
- HNRNPA1 (heterogeneous nuclear ribonucleoprotein A1)
- HNRNPA1P10 (heterogeneous nuclear ribonucleoprotein A1 pseudogene 10)
- IFNL3 (interferon lambda 3)
- IL15 (interleukin 15)
- IL17A (interleukin 17A)
- IL17C (interleukin 17C)
- IL2 (interleukin 2)
- IL21 (interleukin 21)
- IL22 (interleukin 22)
- IL2RA (interleukin 2 receptor subunit alpha)
- IL2RB (interleukin 2 receptor subunit beta)
- IL6R (interleukin 6 receptor)
- ISG20 (interferon stimulated exonuclease gene 20)
- KLRC1 (killer cell lectin like receptor C1)
- KLRD1 (killer cell lectin like receptor D1)
- LAMC2 (laminin subunit gamma 2)
- MMP9 (matrix metallopeptidase 9)
- NFKB1 (nuclear factor kappa B subunit 1)
- PTHLH (parathyroid hormone like hormone)
- SELL (selectin L)
- SERPINH1 (serpin family H member 1)
- TGFB1 (transforming growth factor beta 1)
- THBS1 (thrombospondin 1)
- TNF (tumor necrosis factor)
- TRBV20OR9-2 (T cell receptor beta variable 20/OR9-2 (non-functional))
- UCHL1 (ubiquitin C-terminal hydrolase L1)
- ZEB1 (zinc finger E-box binding homeobox 1)

Set: Tropical Spastic Paraparesis
